# positive regulation of intracellular protein transport (GO:0090316)

Organism: Drosophila melanogaster
Source: FlyEnrichr library GO Biological Process GeneRIF
Set type: genes linked to the term through PubMed papers that mention both

Genes (25):
hh, ci, LpR1, ptc, WASp, shrb, Npc1a, Sxl, dpp, LIMK1, Rab5, eIF4E1, Rme-8, Delta, scrib, Arp3, N, Su(fu), fu, osk, 192347, Arp1, tkv, dx, Arp2
